Organism: Rattus norvegicus
Source: Alliance of Genome Resources disease annotations
Evidence codes: IEA electronic annotation

Associated genes (1):
- Acr (acrosin): implicated via orthology, IEA based on ACR (Hsa)

Disease: spermatogenic failure 87
A spermatogenic failure characterized by total fertilization failure due to inability of mutant sperm to penetrate the zona pellucida that has material basis in homozygous mutation in the ACR gene on chromosome 22q13.33.
Identifier: DOID:0070586
Synonyms: SPGF87
Parent terms: is a autosomal recessive disease; is a spermatogenic failure
